# negative regulation of mononuclear cell migration

Organism: Homo sapiens
Source: Harmonizome dataset GO Biological Process Annotations 2023
Set type: biological process
Association: gene-biological process associations from curated gene annotations
Measurement: association by literature curation

Any process that decreases the rate, frequency or extent of mononuclear cell migration. Mononuclear cell migration is the movement of a mononuclear cell within or between different tissues and organs of the body. (Gene Ontology, GO_0071676)

Genes (13):
- PLCB1 (phospholipase C beta 1)
- MIA3 (MIA SH3 domain ER export factor 3)
- NBL1 (NBL1, DAN family BMP antagonist)
- GCSAM (germinal center associated signaling and motility)
- DUSP1 (dual specificity phosphatase 1)
- GREM1 (gremlin 1, DAN family BMP antagonist)
- WASL (WASP like actin nucleation promoting factor)
- ADTRP (androgen dependent TFPI regulating protein)
- AKT1 (AKT serine/threonine kinase 1)
- SLAMF8 (SLAM family member 8)
- CCN3 (cellular communication network factor 3)
- BMP5 (bone morphogenetic protein 5)
- SLIT2 (slit guidance ligand 2)

Link: http://amigo.geneontology.org/amigo/term/GO_0071676
